Set: PMC11975801-JNE-37-e13499-s002.xlsx-sTable12_pnd14-TFAP2C-Unnamed_3_TFAP2C
Species: Homo sapiens
Database: Harmonizome dataset Rummagene Transcription Factor Associations 2026
Study: PMC11975801
Set type: transcription factor
Association: gene-transcription factor associations from automated text-mining of biomedical literature
Measurement: association by text-mining

Genes (15):
- ADAM11 (ADAM metallopeptidase domain 11)
- APBA2 (amyloid beta precursor protein binding family A member 2)
- BAIAP2L2 (BAR/IMD domain containing adaptor protein 2 like 2)
- CA10 (carbonic anhydrase 10 (inactive))
- CDC42EP2 (CDC42 effector protein 2)
- CUX2 (cut like homeobox 2)
- NME1 (NME/NM23 nucleoside diphosphate kinase 1)
- NME2 (NME/NM23 nucleoside diphosphate kinase 2)
- PARD3 (par-3 family cell polarity regulator)
- PPP2R1B (protein phosphatase 2 scaffold subunit Abeta)
- SPAG9 (sperm associated antigen 9)
- TIMP3 (TIMP metallopeptidase inhibitor 3)
- TXNDC5 (thioredoxin domain containing 5)
- UTP18 (UTP18 small subunit processome component)
- WAPL (WAPL cohesin release factor)
